microRNA set: GO0044255 cellular lipid metabolic process
Species: Mus musculus
Database: miEAA, miRWalk GO mature

microRNAs (5):
- mmu-miR-34b-5p
- mmu-miR-26a-5p
- mmu-miR-324-3p
- mmu-miR-9-5p
- mmu-miR-30e-5p
